# phosphatidylinositol 3-kinase binding

Organism: Mus musculus
Source: miEAA, miRPathDB GO Molecular function mature

microRNAs (1):
mmu-miR-186-5p
